Organism: Canis lupus familiaris
Source: Gene Ontology annotations
Aspect: biological process
Evidence codes: IEA electronic annotation

Genes annotated directly (1):
- RAB27A (RAB27A, member RAS oncogene family): involved in, IEA

GO term: complement-dependent cytotoxicity
Cell killing caused by the membrane attack complex formed following complement activation.
Identifier: GO:0097278
Parent terms: is a cell killing
